# central nervous system (part 8 of 8)

Organism: Mus musculus
Source: Alliance of Genome Resources curated wild-type expression
Aspect: anatomical structure
Further genes annotated only to more specific terms: 8210

Genes expressed here, continued:
- Prdx2: (TS22, RNA in situ) PMID:14681479
- Zfp51: (TS18, RNA in situ) PMID:15618518; (TS17, RNA in situ) PMID:15618518
- Hoxb9: (TS27, RNA in situ) PMID:15618518; (TS21, RNA in situ) PMID:15618518; 2 more
- Lynx1: (TS22, RNA in situ) PMID:14681479
- Cntfr: (TS17, RNA in situ) PMID:26238476
- Fgd5: (TS21, RNA in situ) PMID:15618518; (TS17, RNA in situ) PMID:15618518
- Dpm1: (TS22, RNA in situ) PMID:14681479
- Agpat3 (1-acylglycerol-3-phosphate O-acyltransferase 3): (TS22, RNA in situ) PMID:14681479; (TS28, RNA in situ) PMID:15226823
- Casp3: (TS15, immunohistochemistry) PMID:20004186; (TS14, immunohistochemistry) PMID:20807571
- Chaf1b: (TS24, RNA in situ) PMID:15226823; (TS22, RNA in situ) PMID:14681479
- Efnb1: (TS22, RNA in situ) PMID:14681479
- Srsf11: (TS27, RNA in situ) PMID:14651920; (TS21, RNA in situ) PMID:14651920; 1 more
- Phactr3: (TS24, RNA in situ) PMID:22766235
- Gas5: (TS22, RNA in situ) PMID:14681479
- Drd1 (dopamine receptor D1): (TS22, RNA in situ) PMID:14681479
- Pde4a (phosphodiesterase 4A, cAMP specific): (TS22, RNA in situ) PMID:14681479
- Jund: (TS18, RNA in situ) PMID:15618518; (TS17, RNA in situ) PMID:15618518; 1 more
- Arx: (TS22, RNA in situ) PMID:14681479
- Il11ra2: (TS20, RNA in situ) PMID:7813775; (TS17, RNA in situ) PMID:7813775
- Pla2g4a: (TS22, RNA in situ) PMID:14681479
- Lap3: (TS22, RNA in situ) PMID:14681479
- Trps1: (TS17, RNA in situ) PMID:15618518; (TS18, RNA in situ) PMID:15618518
- Lrrc59: (TS28, RNA in situ) PMID:15226823
- Fus: (TS21, RNA in situ) PMID:15618518; (TS17, RNA in situ) PMID:15618518
- Lpcat4: (TS22, RNA in situ) PMID:14681479
- Polr2i: (TS17, RNA in situ) PMID:15618518; (TS16, RNA in situ) PMID:15618518; 1 more
- Gpd1: (TS22, RNA in situ) PMID:14681479
- Qdpr: (TS22, RNA in situ) PMID:14681479
- Klf13: (TS22, RNA in situ) PMID:14681479
- Cdca7: (TS22, RNA in situ) PMID:14681479
- Pts: (TS22, RNA in situ) PMID:14681479
- Anpep: (TS22, RNA in situ) PMID:14681479
- Plxnc1: (TS27, RNA in situ) PMID:15618518; (TS21, RNA in situ) PMID:15618518; 3 more
- Rpn2: (TS22, RNA in situ) PMID:14681479
- Plag1: (TS18, RNA in situ) PMID:15618518; (TS17, RNA in situ) PMID:15618518
- Nr1h2: (TS27, RNA in situ) PMID:15618518; (TS21, RNA in situ) PMID:15618518; 2 more
- Stk17b: (TS20, RNA in situ) PMID:16517594
- Bace2: (TS22, RNA in situ) PMID:14681479
- Plcz1 (phospholipase C, zeta 1): (TS22, RNA in situ) PMID:14681479
- Aacs: (TS22, RNA in situ) PMID:14681479
- Rnf220: (TS16, RNA in situ) PMID:15618518; (TS21, RNA in situ) PMID:15618518; 2 more
- Gjb2: (TS22, RNA in situ) PMID:14681479
- Spcs2: (TS22, RNA in situ) PMID:14681479
- Rxrb: (TS27, RNA in situ) PMID:15618518; (TS28, RNA in situ) PMID:15226823; 3 more
- Hmgb1: (TS17, RNA in situ) PMID:15618518; (TS27, RNA in situ) PMID:15618518; 2 more
- Tcf19: (TS16, RNA in situ) PMID:15618518; (TS20, RNA in situ) PMID:23860123; 1 more
- Nfkb2: (TS18, RNA in situ) PMID:15618518; (TS17, RNA in situ) PMID:15618518
- Mnt: (TS21, RNA in situ) PMID:15618518; (TS18, RNA in situ) PMID:15618518; 1 more
- Akr1d1: (TS22, RNA in situ) PMID:14681479
- Foxq1: (TS27, RNA in situ) PMID:15618518; (TS21, RNA in situ) PMID:15618518
- Per3: (TS17, RNA in situ) PMID:15618518
- Ttc3: (TS22, RNA in situ) PMID:14681479
- Prickle1: (TS17, RNA in situ) PMID:15618518
- Galnt18: (TS22, RNA in situ) PMID:14681479
- Cnp: (TS28, immunohistochemistry) PMID:18404378; (TS27, immunohistochemistry) PMID:18404378
- Syne2 (spectrin repeat containing, nuclear envelope 2): (TS22, RNA in situ) PMID:14681479
- Kif3b: (TS21, RNA in situ) PMID:11331403; (TS20, RNA in situ) PMID:11331403
- Epha4: (TS21, immunohistochemistry) PMID:14516691; (TS22, RNA in situ) PMID:14681479; 1 more
- Ugt1a10: (TS22, RNA in situ) PMID:14681479
- Idh3a: (TS22, RNA in situ) PMID:14681479; (TS22, RNA in situ) PMID:17626619
- Drgx: (TS27, RNA in situ) PMID:15618518; (TS21, RNA in situ) PMID:15618518
- Nomo1: (TS28, RNA in situ) PMID:15226823
- Gata1: (TS17, RNA in situ) PMID:15618518; (TS22, RNA in situ) PMID:14681479; 1 more
- Ppt1: (TS22, RNA in situ) PMID:14681479
- Msra: (TS22, RNA in situ) PMID:14681479
- Tk1: (TS22, RNA in situ) PMID:14681479
- Tfdp1: (TS21, RNA in situ) PMID:15618518; (TS19, RNA in situ) PMID:9376316; 6 more
- Rest: (TS27, RNA in situ) PMID:15618518; (TS18, RNA in situ) PMID:15618518; 1 more
- Pdcd10: (TS17, RNA in situ) PMID:16455310
- Fuca1: (TS22, RNA in situ) PMID:14681479
- Ascl2: (TS17, RNA in situ) PMID:15618518; (TS22, RNA in situ) PMID:14681479
- Mapk6: (TS22, RNA in situ) PMID:14681479
- Zfp53: (TS17, RNA in situ) PMID:15618518; (TS18, RNA in situ) PMID:15618518
- Slc35f2: (TS22, RNA in situ) PMID:14681479
- Gpt2: (TS22, RNA in situ) PMID:14681479
- Pfkfb2: (TS22, RNA in situ) PMID:14681479
- Sra1: (TS17, RNA in situ) PMID:15618518
- Ugt1a2 (UDP glucuronosyltransferase 1 family, polypeptide A2): (TS22, RNA in situ) PMID:14681479
- Pcdh9: (TS22, RNA in situ) PMID:14681479
- Cox6a1: (TS22, RNA in situ) PMID:14681479
- Cdo1: (TS22, RNA in situ) PMID:14681479
- Got2: (TS22, RNA in situ) PMID:14681479; (TS28, RNA in situ) PMID:15226823
- Farsb: (TS22, RNA in situ) PMID:14681479
- B4galt6: (TS22, RNA in situ) PMID:14681479
- Cck: (TS22, RNA in situ) PMID:14681479
- Sapcd2: (TS24, RNA in situ) PMID:15567712
- Eya1: (TS21, RT-PCR) PMID:20956555; (TS25, RNA in situ) PMID:9817915; 2 more
- Lhx3: (TS27, RNA in situ) PMID:15618518; (TS22, RNA in situ) PMID:14681479; 1 more
- Lhx4: (TS21, RNA in situ) PMID:15618518; (TS22, RNA in situ) PMID:14681479; 1 more
- Rere: (TS27, RNA in situ) PMID:15618518; (TS21, RNA in situ) PMID:15618518
- Mef2d: (TS21, RNA in situ) PMID:15618518; (TS17, RNA in situ) PMID:15618518
- Pde10a: (TS22, RNA in situ) PMID:14681479
- Erg: (TS18, RNA in situ) PMID:15618518; (TS22, RNA in situ) PMID:14681479; 1 more
- Kat2a: (TS17, RNA in situ) PMID:15618518; (TS21, RNA in situ) PMID:14651920; 4 more
- Nfic (nuclear factor I/C): (TS17, RNA in situ) PMID:15618518; (TS21, RNA in situ) PMID:15618518; 1 more
- Mtmr1: (TS22, RNA in situ) PMID:14681479
- Ndfip1: (TS28, RNA in situ) PMID:15226823
- Pink1: (TS22, RNA in situ) PMID:14681479
- Hsd17b10: (TS22, RNA in situ) PMID:14681479
- Crhbp: (TS24, RNA in situ) PMID:15226823
- Slc25a44: (TS28, RNA in situ) PMID:15226823
- Nr1i2: (TS18, RNA in situ) PMID:15618518; (TS16, RNA in situ) PMID:15618518; 1 more
- Agps: (TS22, RNA in situ) PMID:14681479
- Pln (phospholamban): (TS22, RNA in situ) PMID:14681479
- Arhgap11a (Rho GTPase activating protein 11A): (TS22, RNA in situ) PMID:14681479
- Nfatc1: (TS28, RNA in situ) PMID:15226823; (TS17, RNA in situ) PMID:15618518
- Prodh2: (TS22, RNA in situ) PMID:14681479
- Shisal1: (TS28, RNA in situ) PMID:15226823
- Gsn: (TS22, RNA in situ) PMID:14681479
- Hmgxb3: (TS17, RNA in situ) PMID:15618518; (TS18, RNA in situ) PMID:15618518
- Trim2: (TS27, RNA in situ) PMID:15618518; (TS21, RNA in situ) PMID:15618518
- Pakap: (TS28, RNA in situ) PMID:15226823
- Ipo9: (TS28, RNA in situ) PMID:15226823
- Gdi2: (TS22, RNA in situ) PMID:14681479
- Cdh9: (TS22, RNA in situ) PMID:14681479
- Relb (Relb proto-oncogene, NFKB subunit): (TS17, RNA in situ) PMID:15618518; (TS16, RNA in situ) PMID:15618518
- Prdx5: (TS17, RNA in situ) PMID:15618518; (TS27, RNA in situ) PMID:15618518; 2 more
- Mthfr: (TS22, RNA in situ) PMID:14681479
- Me3 (malic enzyme 3, NADP(+)-dependent, mitochondrial): (TS22, RNA in situ) PMID:14681479
- Azin2: (TS22, RNA in situ) PMID:14681479
- Prrx1 (paired related homeobox 1): (TS21, RNA in situ) PMID:15618518; (TS28, RNA in situ) PMID:15226823; 3 more
- Hltf: (TS17, RNA in situ) PMID:15618518; (TS16, RNA in situ) PMID:15618518
- Zfp68: (TS17, RNA in situ) PMID:15618518
- Btn1a1: (TS17, RNA in situ) PMID:15618518
- Cxadr: (TS24, immunohistochemistry) PMID:15979067
- Ptprb: (TS21, RT-PCR) PMID:7804149
- Zfp217: (TS17, RNA in situ) PMID:15618518; (TS16, RNA in situ) PMID:15618518
- Cpt2: (TS22, RNA in situ) PMID:14681479
- Wars2: (TS22, RNA in situ) PMID:14681479
- Mir9-2: (TS19, RNA in situ) PMID:23134481
- Mkx: (TS17, RNA in situ) PMID:15618518
- Arhgap31: (TS28, RNA in situ) PMID:15226823
- Zfp410: (TS16, RNA in situ) PMID:15618518; (TS17, RNA in situ) PMID:15618518
- Pik3r1: (TS22, RNA in situ) PMID:14681479
- Lmx1a: (TS21, RNA in situ) PMID:15618518; (TS27, RNA in situ) PMID:15618518; 2 more
- Prrc2b: (TS28, RNA in situ) PMID:15226823
- St6galnac3: (TS22, RNA in situ) PMID:14681479
- AW490107: (TS28, RNA in situ) PMID:15226823; (TS24, RNA in situ) PMID:15226823
- Hars1: (TS22, RNA in situ) PMID:14681479
- Atp5pf: (TS22, RNA in situ) PMID:14681479
- Sin3a: (TS17, RNA in situ) PMID:15618518; (TS21, RNA in situ) PMID:15618518; 1 more
- Miat: (TS22, RNA in situ) PMID:30186101; (TS22, RNA in situ) PMID:34321999; 1 more
- Ndufa9: (TS22, RNA in situ) PMID:14681479
- Greb1: (TS24, RNA in situ) PMID:15226823
- Cux2: (TS21, RNA in situ) PMID:15618518; (TS21, RNA in situ) PMID:12971989; 2 more
- Bhlha15: (TS17, RNA in situ) PMID:15618518
- Zfp27: (TS18, RNA in situ) PMID:15618518; (TS17, RNA in situ) PMID:15618518
- Barhl1: (TS20, RNA in situ) PMID:9817915; (TS27, RNA in situ) PMID:15618518; 4 more
- Foxf1: (TS16, RNA in situ) PMID:17962963; (TS17, RNA in situ) PMID:15618518; 1 more
- Lmo7: (TS17, RNA in situ) PMID:15618518
- Mtr: (TS22, RNA in situ) PMID:14681479
- D16Ertd472e: (TS22, RNA in situ) PMID:14681479
- St6galnac4: (TS22, RNA in situ) PMID:14681479
- Mocs3: (TS28, RNA in situ) PMID:15226823
- Eva1c: (TS22, RNA in situ) PMID:14681479
- Hmox1 (heme oxygenase 1): (TS22, RNA in situ) PMID:14681479
- Gpx7: (TS22, RNA in situ) PMID:14681479
- Casc3: (TS20, knock-in reporter) PMID:27780844; (TS19, knock-in reporter) PMID:27780844
- Zfp235: (TS16, RNA in situ) PMID:15618518; (TS17, RNA in situ) PMID:15618518
- Etv3: (TS27, RNA in situ) PMID:15618518; (TS21, RNA in situ) PMID:15618518
- Pgam1: (TS22, RNA in situ) PMID:14681479
- Dpyd: (TS22, RNA in situ) PMID:14681479
- Rpp25: (TS22, RNA in situ) PMID:14681479
- Igbp1: (TS17, RNA in situ) PMID:15618518; (TS18, RNA in situ) PMID:15618518
- Ifit2: (TS22, RNA in situ) PMID:14681479
- Pvalb: (TS22, RNA in situ) PMID:14681479
- Sod2: (TS22, RNA in situ) PMID:14681479
- Galnt16: (TS22, RNA in situ) PMID:14681479
- Elf5 (E74-like factor 5): (TS21, RNA in situ) PMID:15618518; (TS27, RNA in situ) PMID:15618518; 2 more
- Myc: (TS17, RNA in situ) PMID:15618518; (TS21, RNA in situ) PMID:15618518; 2 more
- Bmal2 (basic helix-loop-helix ARNT like 2): (TS17, RNA in situ) PMID:15618518
- Hoxb4: (TS22, RNA in situ) PMID:14681479; (TS15, RNA in situ) PMID:10373014; 3 more
- Pi4ka (phosphatidylinositol 4-kinase alpha): (TS22, RNA in situ) PMID:14681479
- Ppa1: (TS22, RNA in situ) PMID:14681479
- Zfp52: (TS17, RNA in situ) PMID:15618518
- Suclg1: (TS22, RNA in situ) PMID:17626619; (TS22, RNA in situ) PMID:14681479
- Pcsk6: (TS16, RNA in situ) PMID:15618518; (TS17, RNA in situ) PMID:15618518
- Hhex: (TS17, RNA in situ) PMID:15618518; (TS27, RNA in situ) PMID:15618518; 1 more
- Lpl (lipoprotein lipase): (TS22, RNA in situ) PMID:14681479
- Lta4h: (TS22, RNA in situ) PMID:14681479
- Cox6c: (TS22, RNA in situ) PMID:14681479
- Fzd2 (frizzled class receptor 2): (TS22, RNA in situ) PMID:14681479
- Fgf8: (TS19, RNA in situ) PMID:21172336; (TS22, RNA in situ) PMID:14681479
- Rlim: (TS16, RNA in situ) PMID:15618518; (TS17, RNA in situ) PMID:15618518
- Upp1: (TS22, RNA in situ) PMID:14681479
- Ca14: (TS22, RNA in situ) PMID:14681479
- Nox4: (TS17, immunohistochemistry) PMID:30464227
- Nedd4: (TS28, RNA in situ) PMID:15226823; (TS18, immunohistochemistry) PMID:11042109; 2 more
- Evi2a: (TS17, RNA in situ) PMID:15618518
- Lhx5: (TS27, RNA in situ) PMID:15618518; (TS22, RNA in situ) PMID:14681479; 1 more
- Ccndbp1: (TS24, RNA in situ) PMID:17256742; (TS20, RNA in situ) PMID:17256742
- Serpina3n: (TS17, RNA in situ) PMID:15618518
- Lmx1b: (TS27, RNA in situ) PMID:15618518; (TS22, RNA in situ) PMID:14681479; 1 more
- St3gal4 (ST3 beta-galactoside alpha-2,3-sialyltransferase 4): (TS22, RNA in situ) PMID:14681479
- Oprm1 (opioid receptor, mu 1): (TS19, RNA in situ) PMID:9502813
- Memo1: (TS22, RNA in situ) PMID:14681479
- Sp110: (TS16, RNA in situ) PMID:15618518; (TS18, RNA in situ) PMID:15618518
- Hsp90ab1: (TS28, RNA in situ) PMID:15226823
- Ebf2 (early B cell factor 2): (TS19, RNA in situ) PMID:11944980; (TS21, RNA in situ) PMID:15618518; 2 more
- Agl: (TS22, RNA in situ) PMID:14681479
- Ncapd2: (TS24, RNA in situ) PMID:15226823
- Inppl1: (TS23, RNA in situ) PMID:21267068; (TS22, RNA in situ) PMID:14681479
- Pdlim5 (PDZ and LIM domain 5): (TS17, RNA in situ) PMID:15618518
- Slc5a3: (TS22, RNA in situ) PMID:14681479
- Cse1l: (TS17, RNA in situ) PMID:15618518
- Vdr: (TS22, RNA in situ) PMID:14681479; (TS18, RNA in situ) PMID:15618518; 1 more
- Cth: (TS22, RNA in situ) PMID:14681479
- Tle3: (TS22, RNA in situ) PMID:14681479; (TS22, RNA in situ) PMID:8645603; 1 more
- Cdkn1c: (TS16, RNA in situ) PMID:7729684; (TS22, RNA in situ) PMID:14681479; 1 more
- Pla2g12a: (TS22, RNA in situ) PMID:14681479
- Npas1: (TS21, RNA in situ) PMID:15618518; (TS17, RNA in situ) PMID:15618518; 1 more
- Diras2: (TS24, RNA in situ) PMID:15226823
- Cadps: (TS28, RNA in situ) PMID:15226823
- Zfyve26: (TS28, RNA in situ) PMID:15226823
- Smarcd3: (TS21, RNA in situ) PMID:15618518; (TS17, RNA in situ) PMID:15618518
- Grhl3: (TS17, RNA in situ) PMID:29397878
- Gtf2ird1: (TS16, RNA in situ) PMID:15618518; (TS17, RNA in situ) PMID:15618518
- Plcd1: (TS22, RNA in situ) PMID:14681479
- Atf5: (TS17, RNA in situ) PMID:15618518; (TS21, RNA in situ) PMID:15618518; 1 more
- Rnf6: (TS17, RNA in situ) PMID:15618518; (TS18, RNA in situ) PMID:15618518
- Ncald: (TS28, RNA in situ) PMID:15226823
- Trim71: (TS15, RNA in situ) PMID:26057209; (TS17, immunohistochemistry) PMID:20824311
- Aldh9a1: (TS22, RNA in situ) PMID:14681479
- Slc22a2: (TS22, RNA in situ) PMID:14681479
- Clstn2: (TS26, RNA in situ) PMID:24613359; (TS24, RNA in situ) PMID:24613359
- Scd2: (TS22, RNA in situ) PMID:14681479
- Mgat5 (mannoside acetylglucosaminyltransferase 5): (TS22, RNA in situ) PMID:14681479
- Yy1: (TS17, RNA in situ) PMID:15618518; (TS16, RNA in situ) PMID:15618518
- Hoxb7: (TS27, RNA in situ) PMID:15618518; (TS21, RNA in situ) PMID:15618518; 4 more
- Aco1 (aconitase 1): (TS22, RNA in situ) PMID:14681479
- Fdft1: (TS22, RNA in situ) PMID:14681479
- Mpnd: (TS16, RNA in situ) PMID:15618518; (TS18, RNA in situ) PMID:15618518
- Nr2f2: (TS22, RNA in situ) PMID:14681479; (TS19, RNA in situ) PMID:7947324; 2 more
- Adarb2: (TS22, RNA in situ) PMID:14681479
- Smug1: (TS28, RNA in situ) PMID:15226823
- Nuak1: (TS15, RNA in situ) PMID:17362910
- Irx4: (TS27, RNA in situ) PMID:15618518; (TS21, RNA in situ) PMID:15618518
- Zfp251: (TS18, RNA in situ) PMID:15618518; (TS17, RNA in situ) PMID:15618518
- Slc6a4: (TS22, RNA in situ) PMID:14681479
- Tal2: (TS21, RNA in situ) PMID:15618518
- Trim59 (tripartite motif-containing 59): (TS21, RNA in situ) PMID:15618518; (TS17, RNA in situ) PMID:15618518
- Zfp97: (TS17, RNA in situ) PMID:15618518
- Atp5mf: (TS22, RNA in situ) PMID:14681479
- Zfp286: (TS18, RNA in situ) PMID:15618518; (TS17, RNA in situ) PMID:15618518
- Pnisr: (TS24, RNA in situ) PMID:15226823
- Ndufs2: (TS22, RNA in situ) PMID:14681479
- Tert: (TS17, RNA in situ) PMID:15618518
- Lmcd1: (TS16, RNA in situ) PMID:15618518; (TS21, RNA in situ) PMID:15618518; 1 more
- Zfp397: (TS17, RNA in situ) PMID:15618518; (TS18, RNA in situ) PMID:15618518
- Stat2: (TS17, RNA in situ) PMID:15618518; (TS16, RNA in situ) PMID:15618518; 1 more
- Ajuba: (TS21, RNA in situ) PMID:15618518; (TS17, RNA in situ) PMID:15618518
- Slc6a12: (TS22, RNA in situ) PMID:14681479
- Ttc21b: (TS15, RNA in situ) PMID:19732765
- Adat1: (TS22, RNA in situ) PMID:14681479
- Rbak (RB-associated KRAB zinc finger): (TS17, RNA in situ) PMID:15618518
- Pou3f1: (TS22, RNA in situ) PMID:14681479; (TS27, RNA in situ) PMID:15618518; 1 more
- Fbxw7 (F-box and WD-40 domain protein 7): (TS17, RNA in situ) PMID:15618518; (TS18, RNA in situ) PMID:15618518
- Galnt1: (TS22, RNA in situ) PMID:14681479
- Lipa (lipase A, lysosomal acid type): (TS22, RNA in situ) PMID:14681479
- Thra: (TS22, RNA in situ) PMID:14681479; (TS18, RNA in situ) PMID:15618518; 3 more
- Adcy2: (TS22, RNA in situ) PMID:14681479
- Ttf1: (TS17, RNA in situ) PMID:15618518
- Mtmr3: (TS22, RNA in situ) PMID:14681479
- Psmd14: (TS18, RNA in situ) PMID:15618518; (TS16, RNA in situ) PMID:15618518
- Hoxa7: (TS21, RNA in situ) PMID:15618518; (TS17, RNA in situ) PMID:26238476; 2 more
- Taf1: (TS27, RNA in situ) PMID:15618518; (TS21, RNA in situ) PMID:15618518; 1 more
- Tnxb: (TS16, RNA in situ) PMID:15618518; (TS17, RNA in situ) PMID:15618518
- Zfp423 (zinc finger protein 423): (TS22, RNA in situ) PMID:14681479; (TS15, knock-in reporter) PMID:17524391
- Cux1: (TS17, RNA in situ) PMID:15618518; (TS22, RNA in situ) PMID:14681479; 2 more
- Pde4d: (TS22, RNA in situ) PMID:14681479
- Nr1d1: (TS17, RNA in situ) PMID:15618518; (TS27, RNA in situ) PMID:15618518
- Dgat2: (TS22, RNA in situ) PMID:14681479
- B4galt3 (UDP-Gal:betaGlcNAc beta 1,4-galactosyltransferase, polypeptide 3): (TS22, RNA in situ) PMID:14681479
- Tbk1: (TS22, RNA in situ) PMID:14681479
- Trim9: (TS20, RNA in situ) PMID:11960705; (TS22, RNA in situ) PMID:14681479; 3 more
- Zfp385a: (TS21, RNA in situ) PMID:15618518; (TS28, RNA in situ) PMID:15226823; 1 more
- Nrk: (TS22, RNA in situ) PMID:14681479
- Map3k14: (TS22, RNA in situ) PMID:14681479
- Zfp185: (TS17, RNA in situ) PMID:15618518
- Trim12a (tripartite motif-containing 12A): (TS17, RNA in situ) PMID:15618518
- Barhl2: (TS22, RNA in situ) PMID:14681479
- Klhl9: (TS18, RNA in situ) PMID:15618518; (TS17, RNA in situ) PMID:15618518
- Csnk1e: (TS22, RNA in situ) PMID:14681479
- Siae: (TS22, RNA in situ) PMID:14681479
- Aspa: (TS22, RNA in situ) PMID:14681479
- Tacr3: (TS22, RNA in situ) PMID:14681479
- Comtd1 (catechol-O-methyltransferase domain containing 1): (TS22, RNA in situ) PMID:14681479
- Rnaset2b: (TS22, RNA in situ) PMID:14681479
- Mtus2: (TS28, RNA in situ) PMID:15226823
- Fgf18: (TS22, RNA in situ) PMID:14681479
- Ap1m2: (TS20, RNA in situ) PMID:11591131; (TS23, RNA in situ) PMID:11591131
- Zfp593os: (TS28, RNA in situ) PMID:15226823; (TS24, RNA in situ) PMID:15226823
- Ctdsp1: (TS18, RNA in situ) PMID:15618518; (TS17, RNA in situ) PMID:15618518
- Hsf2 (heat shock factor 2): (TS17, RNA in situ) PMID:15618518; (TS27, RNA in situ) PMID:15618518
- Slc6a8: (TS22, RNA in situ) PMID:14681479
- Enoph1: (TS22, RNA in situ) PMID:14681479
- Hap1: (TS22, RNA in situ) PMID:14681479
- Ndrg2: (TS27, RNA in situ) PMID:15618518; (TS22, RNA in situ) PMID:14681479; 1 more
- Pde1b: (TS22, RNA in situ) PMID:14681479
- Hmgcll1: (TS22, RNA in situ) PMID:14681479
- Dusp10: (TS22, RNA in situ) PMID:14681479
- Fbln1 (fibulin 1): (TS21, RNA in situ) PMID:8850569
- Nnt: (TS22, RNA in situ) PMID:14681479
- Zfp825: (TS16, RNA in situ) PMID:15618518; (TS18, RNA in situ) PMID:15618518
- Zfp950: (TS17, RNA in situ) PMID:15618518
- Psat1: (TS22, RNA in situ) PMID:14681479
- Dlx1: (TS27, RNA in situ) PMID:15618518; (TS21, RNA in situ) PMID:15618518; 1 more
- Cops5 (COP9 signalosome subunit 5): (TS27, RNA in situ) PMID:15618518; (TS17, RNA in situ) PMID:15618518; 1 more
- Tcf7: (TS16, RNA in situ) PMID:15618518; (TS28, RNA in situ) PMID:15226823; 4 more
- Stmn2: (TS20, immunohistochemistry) PMID:8221886
- Stmn1: (TS24, RNA in situ) PMID:15226823
- Baz2b: (TS27, RNA in situ) PMID:15618518; (TS21, RNA in situ) PMID:15618518; 1 more
- Slc25a22: (TS22, RNA in situ) PMID:14681479
- Tceal3: (TS24, RNA in situ) PMID:15226823; (TS28, RNA in situ) PMID:15226823
- Eps15l1: (TS20, immunohistochemistry) PMID:10906484; (TS22, immunohistochemistry) PMID:10906484
- Egln1: (TS17, RNA in situ) PMID:15618518
- Foxb1: (TS22, RNA in situ) PMID:14681479; (TS21, RNA in situ) PMID:15618518; 2 more
- Tspan1: (TS24, RNA in situ) PMID:15226823; (TS28, RNA in situ) PMID:15226823
- Neurod2: (TS27, RNA in situ) PMID:15618518; (TS17, RNA in situ) PMID:15618518; 1 more
- Plch2: (TS22, RNA in situ) PMID:14681479
- Abcc9: (TS22, RNA in situ) PMID:14681479
- Smad1: (TS28, RNA in situ) PMID:15226823; (TS22, RNA in situ) PMID:14681479
- Dido1: (TS21, RNA in situ) PMID:15618518; (TS18, RNA in situ) PMID:15618518; 1 more
- Cnot9 (CCR4-NOT transcription complex, subunit 9): (TS28, RNA in situ) PMID:15226823
- Mtcl3: (TS24, RNA in situ) PMID:15226823; (TS22, RNA in situ) PMID:14681479
- Tnrc6a: (TS22, RNA in situ) PMID:14681479
- Usp16: (TS22, RNA in situ) PMID:14681479
- Mmp15: (TS22, RNA in situ) PMID:14681479
- Slc35b4: (TS22, RNA in situ) PMID:14681479
- Zbtb49: (TS17, RNA in situ) PMID:15618518; (TS18, RNA in situ) PMID:15618518
- Tyrobp: (TS27, RNA in situ) PMID:18404378; (TS28, RNA in situ) PMID:18404378
- Pdk3 (pyruvate dehydrogenase kinase, isoenzyme 3): (TS28, RNA in situ) PMID:15226823; (TS22, RNA in situ) PMID:14681479
- Slco4c1: (TS22, RNA in situ) PMID:14681479
- Vps25: (TS17, immunohistochemistry) PMID:37573008; (TS15, immunohistochemistry) PMID:37573008
- Plpp3 (phospholipid phosphatase 3): (TS28, RNA in situ) PMID:15226823; (TS22, RNA in situ) PMID:14681479
- AI606473: (TS22, RNA in situ) PMID:14681479
- Zfp932: (TS18, RNA in situ) PMID:15618518; (TS17, RNA in situ) PMID:15618518
- Stil: (TS22, RNA in situ) PMID:14681479
- Msn: (TS24, RNA in situ) PMID:23229862
- Arnt: (TS17, RNA in situ) PMID:15618518; (TS21, RNA in situ) PMID:11025203; 1 more
- Smc2: (TS22, RNA in situ) PMID:14681479
- Meox2: (TS17, RNA in situ) PMID:15618518; (TS21, RNA in situ) PMID:15618518
- Mast2: (TS24, RNA in situ) PMID:15226823
- Cdk2: (TS22, RNA in situ) PMID:14681479
- Nkx6-2 (NK6 homeobox 2): (TS18, RNA in situ) PMID:15618518; (TS17, RNA in situ) PMID:15618518
- Gpx2: (TS21, RNA in situ) PMID:21323725
- Irf8: (TS16, RNA in situ) PMID:15618518; (TS17, RNA in situ) PMID:15618518
- Fzd3: (TS22, RNA in situ) PMID:14681479; (TS19, RNA in situ) PMID:8626800; 3 more
- Gns: (TS22, RNA in situ) PMID:14681479
- Ing1: (TS17, RNA in situ) PMID:15618518; (TS21, RNA in situ) PMID:15618518
- Pik3ca: (TS22, RNA in situ) PMID:14681479
- Ints12: (TS16, RNA in situ) PMID:15618518; (TS17, RNA in situ) PMID:15618518
- Nme3: (TS23, RNA in situ) PMID:12383506
- Xpo1 (exportin 1): (TS22, RNA in situ) PMID:14681479
- Aamdc: (TS28, RNA in situ) PMID:15226823
- Dnajb5: (TS23, RNA in situ) PMID:21267068
- Hipk2 (homeodomain interacting protein kinase 2): (TS22, RNA in situ) PMID:14681479
- Gata3: (TS22, RNA in situ) PMID:14681479; (TS19, RNA in situ) PMID:7956841; 3 more
- Ugt2b34 (UDP glucuronosyltransferase 2 family, polypeptide B34): (TS22, RNA in situ) PMID:14681479
- Slc35f5: (TS28, RNA in situ) PMID:15226823
- Syt11: (TS22, RNA in situ) PMID:14681479
- Lalba: (TS22, RNA in situ) PMID:14681479
- Hes6: (TS28, RNA in situ) PMID:15226823; (TS17, RNA in situ) PMID:11044617; 4 more
- Mapk8ip3: (TS21, immunohistochemistry) PMID:11274738
- Tbp: (TS17, RNA in situ) PMID:15618518
- Slc39a12: (TS22, RNA in situ) PMID:14681479
- Adcy6: (TS22, RNA in situ) PMID:14681479
- Jarid2: (TS22, RNA in situ) PMID:14681479
- Trp53bp2: (TS22, RNA in situ) PMID:14681479
- Bckdhb: (TS22, RNA in situ) PMID:14681479
- Jmjd7: (TS22, RNA in situ) PMID:14681479
- Adcy7: (TS22, RNA in situ) PMID:14681479
- Zfp14: (TS17, RNA in situ) PMID:15618518
- Foxo4: (TS17, RNA in situ) PMID:15618518; (TS27, RNA in situ) PMID:15618518; 1 more
- Rarg: (TS16, RNA in situ) PMID:15618518; (TS17, RNA in situ) PMID:15618518
- Zkscan8: (TS17, RNA in situ) PMID:15618518
- Pml: (TS17, RNA in situ) PMID:15618518
- Smad3: (TS23, RNA in situ) PMID:11231077
- Snf8: (TS18, RNA in situ) PMID:15618518; (TS17, RNA in situ) PMID:15618518
- Dlx2: (TS21, RNA in situ) PMID:15618518; (TS22, RNA in situ) PMID:14681479; 1 more
- Ddx5 (DEAD box helicase 5): (TS22, RNA in situ) PMID:14681479
- Tfec: (TS16, RNA in situ) PMID:15618518; (TS21, RNA in situ) PMID:15618518; 1 more
- Zfp768: (TS24, RNA in situ) PMID:15226823
- Kif5a: (TS22, RNA in situ) PMID:14681479
- Efna1: (TS22, RNA in situ) PMID:14681479
- F13a1 (coagulation factor XIII, A1 subunit): (TS22, RNA in situ) PMID:14681479
- Foxd4 (forkhead box D4): (TS21, RNA in situ) PMID:15618518; (TS17, RNA in situ) PMID:15618518; 1 more
- Lrp8: (TS28, RNA in situ) PMID:15226823; (TS24, RNA in situ) PMID:15226823
- Zmiz1: (TS15, RNA in situ) PMID:18053775
- Zfand1: (TS17, RNA in situ) PMID:15618518
- 1110065P20Rik: (TS28, RNA in situ) PMID:15226823
- Afdn: (TS17, RNA in situ) PMID:15618518
- Vipas39: (TS28, RNA in situ) PMID:15226823
- Ca13: (TS22, RNA in situ) PMID:14681479
- Akap8: (TS22, RNA in situ) PMID:14681479
- Atf6b: (TS21, RNA in situ) PMID:15618518; (TS17, RNA in situ) PMID:15618518; 2 more
- Npas4: (TS18, RNA in situ) PMID:15618518; (TS17, RNA in situ) PMID:15618518
- Copg1: (TS22, RNA in situ) PMID:14681479
- Ccar2: (TS28, RNA in situ) PMID:15226823
- Gli1 (GLI-Kruppel family member GLI1): (TS15, RNA in situ) PMID:9152005; (TS17, knock-in reporter) PMID:12361967; 2 more
- Pld3: (TS22, RNA in situ) PMID:14681479
- Gabrb1: (TS22, RNA in situ) PMID:14681479
- Trim34a: (TS17, RNA in situ) PMID:15618518
- Glrx: (TS22, RNA in situ) PMID:14681479
- Atp5mg: (TS22, RNA in situ) PMID:14681479
- Cer1: (TS22, RNA in situ) PMID:14681479
- Ndufb6: (TS22, RNA in situ) PMID:14681479
- Dclk2: (TS22, RNA in situ) PMID:18075264; (TS22, RNA in situ) PMID:14681479; 1 more
- Bub1b: (TS22, RNA in situ) PMID:14681479
- Foxl1: (TS27, RNA in situ) PMID:15618518; (TS17, RNA in situ) PMID:15618518; 3 more
- Zfp462: (TS18, RNA in situ) PMID:15618518; (TS17, RNA in situ) PMID:15618518
- Ooep: (TS22, RNA in situ) PMID:14681479
- Nfatc3: (TS21, RNA in situ) PMID:15618518; (TS17, RNA in situ) PMID:15618518
- Ptgis: (TS22, RNA in situ) PMID:14681479
- P4hb: (TS22, RNA in situ) PMID:14681479
- 2610021A01Rik (RIKEN cDNA 2610021A01 gene): (TS17, RNA in situ) PMID:15618518
- Lypla2: (TS22, RNA in situ) PMID:14681479
- Pqbp1: (TS26, RNA in situ) PMID:16190883; (TS23, RNA in situ) PMID:16190883; 1 more
- Reln: (TS22, RNA in situ) PMID:14681479
- Rnf146: (TS18, RNA in situ) PMID:15618518; (TS16, RNA in situ) PMID:15618518
- Cox6b2: (TS22, RNA in situ) PMID:14681479
- Sla: (TS22, RNA in situ) PMID:14681479
- Tut7: (TS17, RNA in situ) PMID:15618518; (TS18, RNA in situ) PMID:15618518
- Slc35e4: (TS22, RNA in situ) PMID:14681479
- Hadha: (TS22, RNA in situ) PMID:14681479
- Chrnb2: (TS22, RNA in situ) PMID:14681479
- P3h4: (TS22, RNA in situ) PMID:14681479
- Rpn1: (TS22, RNA in situ) PMID:14681479
- Suclg2: (TS22, RNA in situ) PMID:14681479; (TS22, RNA in situ) PMID:17626619
- Btbd9: (TS28, RNA in situ) PMID:15226823; (TS24, RNA in situ) PMID:15226823
- Dcn: (TS22, RNA in situ) PMID:14681479
- Cnot6: (TS22, RNA in situ) PMID:14681479
- Ppp1r14b: (TS27, RNA in situ) PMID:15618518; (TS21, RNA in situ) PMID:15618518
- Pla2g5: (TS22, RNA in situ) PMID:14681479
- Nacc1: (TS24, immunohistochemistry) PMID:23922682
- Maoa: (TS22, RNA in situ) PMID:14681479
- Acp2: (TS15, RNA in situ) PMID:1506664; (TS22, RNA in situ) PMID:14681479
- Armcx6: (TS17, RNA in situ) PMID:22569362
- Cyp39a1: (TS22, RNA in situ) PMID:14681479
- Phox2b: (TS27, RNA in situ) PMID:15618518; (TS22, RNA in situ) PMID:14681479; 1 more
- Atf7ip: (TS22, RNA in situ) PMID:10777215; (TS24, RNA in situ) PMID:10777215
- Six5 (sine oculis-related homeobox 5): (TS22, RNA in situ) PMID:14681479; (TS21, RNA in situ) PMID:15618518; 1 more
- Irf7: (TS18, RNA in situ) PMID:15618518; (TS16, RNA in situ) PMID:15618518
- Vnn1: (TS22, RNA in situ) PMID:14681479
- St3gal5: (TS22, RNA in situ) PMID:14681479
- Cdkn2a (cyclin dependent kinase inhibitor 2A): (TS21, RT-PCR) PMID:11818069
- Tmpo: (TS22, RNA in situ) PMID:14681479; (TS24, RNA in situ) PMID:15226823
- Prim1: (TS22, RNA in situ) PMID:14681479
- Dclk1: (TS24, RNA in situ) PMID:15226823; (TS14, immunohistochemistry) PMID:17313568; 1 more
- Txnrd1: (TS22, RNA in situ) PMID:14681479
- Lsr: (TS17, RNA in situ) PMID:15618518
- Etnk1 (ethanolamine kinase 1): (TS28, RNA in situ) PMID:15226823
- Nnat: (TS24, RNA in situ) PMID:15226823
- Bicc1: (TS14, RNA in situ) PMID:11231089
- Foxc2: (TS18, RNA in situ) PMID:15618518; (TS22, RNA in situ) PMID:14681479; 1 more
- Tgfb1i1: (TS17, RNA in situ) PMID:15618518; (TS21, RNA in situ) PMID:15618518
- Acss2 (acyl-CoA synthetase short-chain family member 2): (TS22, RNA in situ) PMID:14681479
- Dpf2: (TS21, RNA in situ) PMID:15618518; (TS22, RNA in situ) PMID:14681479; 1 more
- Polr2b: (TS22, RNA in situ) PMID:14681479
- Smc3: (TS22, RNA in situ) PMID:14681479
- Prkd3: (TS22, RNA in situ) PMID:14681479
- mt-Atp6: (TS22, RNA in situ) PMID:14681479
- Pigs: (TS22, RNA in situ) PMID:14681479
- Matr3: (TS19, RNA in situ) PMID:25574029
- Snai3: (TS17, RNA in situ) PMID:15618518; (TS18, RNA in situ) PMID:15618518
- Ccnd1: (TS22, RNA in situ) PMID:15226823

Identifier: EMAPA:16470
Parent terms: part of nervous system
Child terms with annotated genes: future spinal cord (2704); central nervous system ganglion (3855); tail central nervous system (99); brain (11319); central nervous system nerve (17); spinal cord (6370); meninges (2225); floor plate (432); central nervous system roof plate (1959); central nervous system vascular element (197); ventricular layer (3842); neural plate (500); white matter (379); primitive meninges (11); gray matter (7457); ependyma (133); neuraxis flexure (4); alar plate (5440); basal plate (2795); glia limitans (1)
